Organism: Xenopus laevis
Source: Gene Ontology annotations
Aspect: biological process
Evidence codes: ISS sequence or structural similarity

Genes annotated directly (1):
- tcf21.L (transcription factor 21 L homeolog): acts upstream of or within, ISS

GO term: glomerulus development
The progression of the glomerulus over time from its initial formation until its mature state. The glomerulus is a capillary tuft which forms a close network with the visceral epithelium (podocytes) and the mesangium to form the filtration barrier and is surrounded by Bowman's capsule in nephrons of the vertebrate kidney. The glomerulus is part of the nephron and is restricted to one body segment.
Identifier: GO:0032835
Synonyms: glomerular development
Parent terms: is a animal gross anatomical part developmental process; part of nephron development
Child terms with annotated genes: glomerulus vasculature development (1); glomerulus morphogenesis (1); metanephric glomerulus development (1)
